Compound: PD231049
Species: Homo sapiens
Database: Probes & Drugs

Targets (7):
- PKM (pyruvate kinase M1/2): biochemical pActivity 4.75
- PHKA2 (phosphorylase kinase regulatory subunit alpha 2): biochemical pActivity 4.85
- KMT2A (lysine methyltransferase 2A): biochemical pActivity 4.95
- MAPT (microtubule associated protein tau): biochemical pActivity 5.45
- MEN1 (menin 1): biochemical pActivity 4.95
- ALDH1A1 (aldehyde dehydrogenase 1 family member A1): biochemical pActivity 4.4
- RORC (RAR related orphan receptor C): biochemical pActivity 5.03
